Organism: Homo sapiens
Source: GenCC gene-disease validity submissions

Genes (1):
- F9 (coagulation factor IX): supportive (x-linked, Orphanet)

Disease: moderately severe hemophilia B
Identifier: MONDO:0015716
